Relations of Homo sapiens SAPCD1 in curated interaction databases, through Pathway Commons

SAPCD1 interacts with APEX1 (BioGRID) [PMID 28986522]; ARHGAP21 (IntAct/BioGRID) [PMID 26186194, 28514442, 33961781]; ARHGAP23 (IntAct/BioGRID) [PMID 26186194, 28514442, 33961781]; BANP (IntAct/BioGRID) [PMID 32296183]; CDH1 (BioGRID) [PMID 33961781]; CDH2 (BioGRID) [PMID 33961781]; CTNNA1 (IntAct/BioGRID) [PMID 28514442]; CTNNA2 (IntAct/BioGRID) [PMID 26186194, 28514442, 33961781]; CTNNB1 (IntAct/BioGRID) [PMID 26186194, 28514442, 33961781]; EFHC1 (IntAct/BioGRID) [PMID 32296183]; HGS (IntAct/BioGRID) [PMID 32296183]; HSF2BP (IntAct/BioGRID) [PMID 32296183]; LNX1 (BioGRID) [PMID 22087225]; RANGRF (IntAct/BioGRID) [PMID 26186194, 28514442, 33961781]; RIPPLY1 (IntAct/BioGRID) [PMID 32296183]; TCAP (IntAct/BioGRID) [PMID 32296183].